Disease: spinocerebellar ataxia type 14
Species: Homo sapiens
Database: GenCC gene-disease validity submissions
Identifier: MONDO:0011540

Genes (1):
- PRKCG (protein kinase C gamma): definitive (autosomal dominant, Ambry Genetics); strong (autosomal dominant, Labcorp Genetics (formerly Invitae)) PMID:8269510 PMID:8548809; supportive (autosomal dominant, Orphanet); strong (autosomal dominant, PanelApp Australia) PMID:12644968 PMID:14676051
